Organism: Homo sapiens
Source: Gene Ontology annotations
Aspect: molecular function
Evidence codes: EXP inferred from experiment; IBA biological aspect of ancestor; IDA direct assay; IEA electronic annotation

Genes annotated directly (1):
- GCH1: enables, IDA (occurs in nucleus) PMID:16778797; EXP PMID:2463916; EXP PMID:3753653; IDA PMID:3753653; 3 more

Shown not to apply (1):
- GCH1 : enables, IDA PMID:11284739; IDA PMID:8068008

GO term: GTP cyclohydrolase I activity
Catalysis of the reaction: GTP + H2O = 7,8-dihydroneopterin 3'-triphosphate + formate + H+.
Identifier: GO:0003934
Parent terms: is a GTP cyclohydrolase activity
